Therapeutic Target Database, successful target

Drugs by highest clinical status
Approved: Abatacept (binder)
Phase 1: MAXY-4 (inhibitor)
Terminated: Tolerimab

Function: Receptor involved in the costimulatory signal essential for t-lymphocyte proliferation and interleukin-2 production, by binding cd28 or ctla-4. May play a critical role in the early events of t-cell activation and costimulationof naive t-cells, such as deciding between immunity and anergy that is made by t-cells within 24 hours after activation. Isoform 2 interferes with the formation of cd86 clusters, and thus acts as a negative regulator of t-cell activation.
Class: Immunoglobulin
Synonyms: FUN-1; CTLA-4 counter-receptor B7.2; CD86; CD28LG2; BU63; B70; Activation B7-2 antigen
Gene: CD86
Target: T-lymphocyte activation antigen CD86 (FUN1)
